Relations of Homo sapiens IL17B in curated interaction databases, through Pathway Commons

IL17B interacts with BOP1 (BioGRID) [PMID 33961781]; C7orf50 (BioGRID) [PMID 33961781]; CALR (BioGRID) [PMID 33961781]; CTCF (BioGRID) [PMID 33961781]; DCTN5 (BioGRID) [PMID 33961781]; DCTN6 (BioGRID) [PMID 33961781]; DDX24 (BioGRID) [PMID 33961781]; DDX27 (BioGRID) [PMID 33961781]; DDX31 (BioGRID) [PMID 33961781]; DDX54 (BioGRID) [PMID 33961781]; DHX30 (BioGRID) [PMID 33961781]; DICER1 (BioGRID) [PMID 33961781]; DKC1 (BioGRID) [PMID 33961781]; DPH1 (BioGRID) [PMID 33961781]; DPH2 (BioGRID) [PMID 33961781]; ENO2 (IntAct/BioGRID/HPRD) [PMID 16169070]; ERBIN (BioGRID) [PMID 33961781]; ERF (BioGRID) [PMID 33961781]; FAM111A (BioGRID) [PMID 33961781]; FTSJ3 (BioGRID) [PMID 33961781]; GAR1 (BioGRID) [PMID 33961781]; GLE1 (BioGRID) [PMID 33961781]; GLYR1 (BioGRID) [PMID 33961781]; GTPBP4 (BioGRID) [PMID 33961781]; H1-2 (BioGRID) [PMID 33961781].
IL17B interacts with HNRNPA2B1 (IntAct/BioGRID) [PMID 30021884]; HNRNPM (BioGRID) [PMID 33961781]; HSPA5 (BioGRID) [PMID 33961781]; IL17RB (BioGRID/HPRD) [PMID 10749887]; IPP (BioGRID) [PMID 33961781]; KBTBD6 (BioGRID) [PMID 33961781]; KBTBD7 (BioGRID) [PMID 33961781]; KRI1 (BioGRID) [PMID 33961781]; LARP1 (BioGRID) [PMID 33961781]; LLPH (BioGRID) [PMID 33961781]; MAK16 (BioGRID) [PMID 33961781]; MAZ (IntAct) [PMID 33179750]; MKLN1 (BioGRID) [PMID 33961781]; MPHOSPH10 (BioGRID) [PMID 33961781]; MYBBP1A (BioGRID) [PMID 33961781]; MYEF2 (BioGRID) [PMID 33961781]; NCL (BioGRID) [PMID 33961781]; NKRF (BioGRID) [PMID 33961781]; NKX2-2 (IntAct) [PMID 33179750]; NOP53 (BioGRID) [PMID 33961781]; NUP42 (BioGRID) [PMID 33961781]; PPAN (BioGRID) [PMID 33961781]; PRKRA (BioGRID) [PMID 33961781]; PUM3 (BioGRID) [PMID 33961781]; RBM28 (BioGRID) [PMID 33961781].
IL17B interacts with RBM34 (BioGRID) [PMID 33961781]; RBMS2 (BioGRID) [PMID 33961781]; RPF2 (BioGRID) [PMID 33961781]; RPL17 (BioGRID) [PMID 33961781]; RPL18 (BioGRID) [PMID 33961781]; RPL26L1 (BioGRID) [PMID 33961781]; RPL27 (BioGRID) [PMID 33961781]; RPL29 (BioGRID) [PMID 33961781]; RPL3 (BioGRID) [PMID 33961781]; RPL32 (BioGRID) [PMID 33961781]; RPL4 (BioGRID) [PMID 33961781]; RPL5 (BioGRID) [PMID 33961781]; RPL8 (BioGRID) [PMID 33961781]; RPLP2 (BioGRID) [PMID 33961781]; RRP8 (BioGRID) [PMID 33961781]; RSL24D1 (BioGRID) [PMID 33961781]; RSPRY1 (BioGRID) [PMID 33961781]; SRSF5 (BioGRID) [PMID 33961781]; STAU1 (BioGRID) [PMID 33961781]; SURF6 (BioGRID) [PMID 33961781]; TCF4 (IntAct) [PMID 33179750]; TENT4B (BioGRID) [PMID 33961781]; TFAP2A (IntAct) [PMID 33179750]; TFAP2B (IntAct) [PMID 33179750]; TMEM160 (BioGRID) [PMID 33961781].
IL17B interacts with TTF1 (BioGRID) [PMID 33961781]; TTL (BioGRID) [PMID 33961781]; WDR12 (BioGRID) [PMID 33961781]; WT1 (IntAct) [PMID 33179750]; ZBTB11 (BioGRID) [PMID 33961781]; ZC3HAV1 (BioGRID) [PMID 33961781]; ZNF512 (BioGRID) [PMID 33961781]; ZNF668 (BioGRID) [PMID 33961781]; ZNF710 (IntAct) [PMID 33179750].